Organism: Homo sapiens
Source: PanelApp Australia gene panels (green: diagnostic grade; amber: borderline; red: low evidence) (part 2 of 2)

Genes on the panel, continued:
- LRRC23: green, (biallelic; Spermatogenic failure 92, MIM# 620848) PMID:37804054 PMID:38091523
- MAJIN: amber, (biallelic; Recurrent hydatidiform mole, non-obstructive azoospermia) PMID:39545410 PMID:33211200
- MCM8: green, (biallelic; Premature ovarian failure 10, MIM# 612885; Azoospermia, MONDO:0100459) PMID:25437880 PMID:25873734
- MCM9: green, (biallelic; Ovarian dysgenesis 4, MIM# 616185) PMID:25480036 PMID:26771056
- MCMDC2: green, (biallelic; Azoospermia, MONDO:0100459, MCMDC2-related) PMID:35172124
- MDC1: amber, (biallelic; Oligoasthenoteratozoospermia, MONDO:0850098, MDC1-related)
- MEI1: green, (biallelic; Recurrent hydatidiform mole 3, MIM# 618431; Spermatogenic failure 103, MIM# 621619) PMID:30388401 PMID:38416203
- MEIKIN: amber, (biallelic; Infertility disorder, MONDO:0005047) PMID:42221552
- MEIOB: green, (biallelic; Premature ovarian failure 23, MIM# 620686; Spermatogenic failure 22, MIM# 617706) PMID:28206990 PMID:34392356
- MLH3: green, (biallelic; Infertility disorder, MONDO:0005047, MLH3-related) PMID:2000973 PMID:41102564
- MOS: green, (biallelic; Oocyte/zygote/embryo maturation arrest 20, MIM# 620383) PMID:34779126 PMID:34997960
- MOV10L1: green, (biallelic; Spermatogenic failure 73, MIM#619878) PMID:35476666 PMID:20534472
- MRPS22 (mitochondrial ribosomal protein S22): amber, (biallelic; Ovarian dysgenesis 7, MIM# 618117) PMID:29566152 PMID:31042289
- MSH4: green, (biallelic; Premature ovarian failure 20, MIM# 619938; Spermatogenic failure 2, MIM# 108420) PMID:28541421 PMID:33448284
- MSH5 (mutS homolog 5): green, (biallelic; Premature ovarian failure 13, MIM #617442; Spermatogenic failure 74, MIM# 619937) PMID:28175301 PMID:18166824
- MTHFR: amber, (monoallelic; Homocystinuria due to MTHFR deficiency MIM#236250; Recurrent pregnancy loss susceptibility) PMID:37260775 PMID:39534907
- MUSK: amber, (biallelic; Fetal akinesia deformation sequence 1, MIM# 208150) PMID:25612909 PMID:25537362
- NANOS1: amber, (monoallelic; spermatogenic failure MONDO:0004983) PMID:23315541
- NBN (nibrin): green, (biallelic; Nijmegen breakage syndrome, MIM# 251260) PMID:19105185 PMID:29706645
- NKAPL: amber, (monoallelic; Spermatogenic failure, MONDO:0004983, NKAPL-related) PMID:39824811
- NLRP14: amber, (biallelic; Inherited oocyte maturation defect, MONDO:0014769, NLRP14-related and early embryo arrest) PMID:38060382
- NLRP2: green, (biallelic; Oocyte/zygote/embryo maturation arrest 18, MIM# 620332) PMID:30877238 PMID:39585517
- NLRP5: green, (biallelic; Oocyte/zygote/embryo maturation arrest 19, MIM# 620333) PMID:30877238 PMID:32222962
- NLRP7 (NLR family pyrin domain containing 7): green, (both monoallelic and biallelic; Recurrent hydatidiform mole 1, # MIM 231090) PMID:17579354 PMID:19650864
- NOBOX: green, (both monoallelic and biallelic; Premature ovarian failure 5, MIM# 611548) PMID:17701902 PMID:21837770
- NOTCH2: green, (monoallelic; Inherited primary ovarian failure, MONDO:0019852, NOTCH2-related) PMID:32312275 PMID:30304577
- NR0B1: green, (x-linked; Congenital adrenal hypoplasia, #MIM 300200) PMID:12519885 PMID:23384712
- NR5A1: green, (monoallelic; Premature ovarian failure 7, MIM #612964; Spermatogenic failure 8, # 613957) PMID:20887963 PMID:19246354
- NUP107: green, (biallelic; Ovarian dysgenesis 6, MIM# 618078) PMID:26485283 PMID:34707299
- NUP205: green, (both monoallelic and biallelic; Premature ovarian failure, MONDO:0019852, NUP205-related) PMID:26878725 PMID:31306055
- NUP210L: green, (biallelic; spermatogenic failure MONDO:0004983) PMID:42548189 PMID:42055687
- NXF3: red, (x-linked; Spermatogenic failure, MONDO:0004983, NXF3-related) PMID:40624043
- NXT2: amber, (x-linked; Spermatogenic failure, MONDO:0004983, NXT2-related) PMID:35013161
- OOEP (oocyte expressed protein): amber, (biallelic; Recurrent preimplantation embryonic arrest; Female infertility due to oocyte meiotic arrest, MONDO:0044626) PMID:35946397
- PABPC1L (poly(A) binding protein cytoplasmic 1 like): green, (biallelic; Oocyte/zygote/embryo maturation arrest 22, #MIM 621093) PMID:37052235 PMID:37723834
- PACRG: red, (biallelic; Spermatogenic failure, MONDO:0004983, PACRG-related) PMID:40298292 PMID:34089056
- PADI6: green, (biallelic; Oocyte/zygote/embryo maturation arrest 16, #MIM 617234) PMID:29693651 PMID:33583041
- PANX1: green, (both monoallelic and biallelic (but biallelic mutations cause a more severe disease form); Oocyte/zygote/embryo maturation arrest 7, MIM# 618550) PMID:30918116 PMID:39232764
- PATL2: green, (biallelic; Oocyte maturation defect 4, MIM# 617743) PMID:28965844 PMID:28965849
- PDCD2 (programmed cell death 2): red, (biallelic; Non-immune hydrops fetalis, MONDO:0009369; Recurrent pregnancy loss susceptibility, MONDO:0000144) PMID:40208938
- PDHA2: red, (biallelic; Spermatogenic failure 70, MIM# 619828) PMID:29581481 PMID:35172124
- PIEZO1: red, (biallelic; Lymphatic malformation 6, MIM# 616843) PMID:33772059 PMID:30244526
- PIWIL1: amber, (both monoallelic and biallelic; Infertility disorder, MONDO:0005047, PIWIL1-related) PMID:41706354 PMID:39122675
- PLCZ1: green, (biallelic; Spermatogenic failure 17, MIM# 617214) PMID:26721930 PMID:31463947
- PLEKHA6: red, (monoallelic; idiopathic hypogonadotropic hypogonadism MONDO:0018555)
- PMM2: green, (biallelic; Congenital disorder of glycosylation, type Ia, MIM #212065; Primary ovarian failure) PMID:31902100 PMID:25497157
- PNPLA6: green, (biallelic; Boucher-Neuhauser syndrome, MIM# 215470) PMID:27866050 PMID:24790214
- POF1B: amber, (x-linked; Premature ovarian failure 2B, MIM# 300604) PMID:16773570 PMID:34707299
- POLG: green, (both monoallelic and biallelic; POLG-related disorders; Premature ovarian failure) PMID:29992832 PMID:16595552
- POLR3A: green, (biallelic; Leukodystrophy, hypomyelinating, 7, with or without oligodontia and/or hypogonadotropic hypogonadism, MIM# 607694) PMID:23694757 PMID:21855841
- POLR3B: green, (biallelic; Leukodystrophy, hypomyelinating, 8, with or without oligodontia and/or hypogonadotropic hypogonadism, MIM# 614381) PMID:25339210 PMID:27512013
- POR (cytochrome p450 oxidoreductase): green, (biallelic; Disordered steroidogenesis due to cytochrome P450 oxidoreductase,	MIM# 613571) PMID:32725309 PMID:32242900
- PPP2R1B: amber, (monoallelic; Infertility disorder, MONDO:0005047, PPP2R1B-related) PMID:33913576
- PRDM9: green, (monoallelic; Primary ovarian insufficiency, MONDO:0005387) PMID:34257419
- PREPL: green, (biallelic; Myasthenic syndrome, congenital, 22, MIM#	616224; Hypergonadotropic hypogonadism) PMID:34794894 PMID:28726805
- PROK2: green, (both monoallelic and biallelic; Hypogonadotropic hypogonadism 4 with or without anosmia, MIM# 610628) PMID:23341491 PMID:18559922
- PRRC2A: amber, (biallelic; Spermatogenic failure, MONDO:0004983, PRRC2A-related) PMID:42411761
- PSMC3IP: green, (biallelic; Ovarian dysgenesis 3, MIM# 614324) PMID:21963259 PMID:35352317
- QRICH2: green, (biallelic; spermatogenic failure MONDO:0004983) PMID:30683861 PMID:31292949
- RAD51AP2: amber, (biallelic; Infertility disorder, MONDO:0005047, RAD51AP2-related) PMID:41644825 PMID:36153927
- RBBP7: green, (x-linked; Infertility disorder, MONDO:0005047, RBBP7-related) PMID:39932629 PMID:37843278
- REC114 (REC114 meiotic recombination protein): green, (biallelic; Oocyte/zygote/embryo maturation arrest 10, #MIM 619176) PMID:31704776 PMID:30388401
- REC8: amber, (biallelic; Infertility disorder, MONDO:0005047, REC8-related) PMID:34794894 PMID:15515002
- REDIC1: green, (biallelic; Infertility disorder, MONDO:0005047, C12orf40-related) PMID:41580510 PMID:37612290
- RHOXF1: amber, (x-linked; Spermatogenic failure, MONDO:0004983, RHOXF1-related) PMID:38258527 PMID:42379029
- RNF212B (ring finger protein 212B): amber, (biallelic; Infertility disorder, MONDO:0005047, RNF212B-related; Female and male infertility with recurrent medically assisted reproduction (MAR) failures.) PMID:40259604 PMID:37124137
- RNF216: green, (biallelic; Cerebellar ataxia and hypogonadotropic hypogonadism, MIM# 212840) PMID:31200363 PMID:25841028
- RXFP2: green, (biallelic; Spermatogenic failure, MONDO:0004983, RXFP2-related) PMID:39222519 PMID:37208861
- SCN5A: red, (both monoallelic and biallelic) PMID:33772059 PMID:32421437
- SEMA3A: green, (monoallelic; Hypogonadotropic hypogonadism 16 with or without anosmia, MIM# 614897) PMID:22416012 PMID:22927827
- SEPTIN12 (septin 12): green, (both monoallelic and biallelic; Spermatogenic failure 10, MIM#614822) PMID:22479503 PMID:22275165
- SEPTIN4: green, (biallelic; Spermatogenic failure 99, MIM# 621194) PMID:36135717 PMID:15737931
- SLC26A8: green, (both monoallelic and biallelic; Spermatogenic failure 3, MIM# 606766) PMID:23582645 PMID:34923715
- SMC1B (structural maintenance of chromosomes 1B): red, (monoallelic; Infertility disorder, MONDO:0005047, SMC1B-related) PMID:40180776 PMID:27603904
- SOHLH1: green, (both monoallelic and biallelic; Ovarian dysgenesis 5, MIM #617690; Spermatogenic failure 32, MIM #618115) PMID:25774885 PMID:20506135
- SOX8: red, (monoallelic; Infertility disorder, MONDO:0005047, SOX8-related) PMID:39595984 PMID:38235364
- SPACA1: red, (biallelic; spermatogenic failure MONDO:0004983) PMID:34172998 PMID:22949614
- SPAG17 (sperm associated antigen 17): green, (biallelic; Spermatogenic failure 55, MIM#619380) PMID:28548327 PMID:40330001
- SPAG6: green, (biallelic; Spermatogenic failure, MONDO:0004983, SPAG6-related) PMID:35232447 PMID:38073178
- SPATA16 (spermatogenesis associated 16): green, (biallelic; Spermatogenic failure 6 MIM#102530; Spermatogenic failure 6 MONDO:0007060) PMID:17847006 PMID:27086357
- SPATA22: green, (biallelic; Spermatogenic failure 96, MIM#621001; Premature ovarian failure 25, MIM#621002) PMID:34392356 PMID:35413094
- SPEF2: green, (biallelic; Spermatogenic failure 43, MIM# 618751) PMID:31151990 PMID:31278745
- SPEM2: amber, (monoallelic; Infertility disorder, MONDO:0005047, c17orf74-related) PMID:42028965
- SPIDR: green, (biallelic; Ovarian dysgenesis 9, MIM# 619665) PMID:34794894 PMID:34697795
- SPINK2: red, (biallelic; spermatogenic failure MONDO:0004983) PMID:28554943
- SPMIP10: red, (monoallelic; Spermatogenic failure, MONDO:0004983, SPMIP10-related) PMID:42174372
- SPO11: amber, (biallelic; Infertility disorder, MONDO:0005047, SPO11-related) PMID:42221552 PMID:39932629
- SPOCD1: green, (biallelic; Azoospermia, MONDO:0100459) PMID:38359823
- SSX1 (SSX family member 1): green, (x-linked; spermatogenic failure, X-linked, 5 MONDO:085947) PMID:36796361
- STAG3: green, (biallelic; Premature ovarian failure 8, MIM# 615723; Spermatogenic failure 61, MIM# 619672) PMID:24597867 PMID:26059840
- STAR: green, (biallelic; Lipoid adrenal hyperplasia, MIM# 201710) PMID:38913505 PMID:36733346
- STIL: red, (biallelic; Primary microcephaly 7, autosomal recessive, MIM# 612703) PMID:29230157 PMID:33772059
- SUN5 (Sad1 and UNC84 domain containing 5): green, (biallelic; Spermatogenic failure, MONDO:0004983, SUN5-related) PMID:34159570 PMID:33671757
- SYCE1 (synaptonemal complex central element protein 1): green, (biallelic; Premature ovarian failure 12, MIM# 616947, Spermatogenic failure 15 ,MIM# 616950) PMID:25062452 PMID:25899990
- SYCP2: green, (both monoallelic and biallelic; Infertility disorder, MONDO:0005047, SYCP2-related; Spermatogenic failure 1, MIM# 258150) PMID:31866047 PMID:39202451
- SYCP2L: green, (biallelic; Premature ovarian failure 24, MIM# 620840) PMID:32303603 PMID:38521400
- SYCP3 (synaptonemal complex protein 3): amber, (monoallelic; Spermatogenic failure 4, Recurrent pregnancy loss 4, MIM# 270960) PMID:14643120 PMID:19110213
- TAC3: green, (biallelic; Hypogonadotropic hypogonadism 10 with or without anosmia, MIM# 614839) PMID:20332248 PMID:20194706
- TACC3: amber, (biallelic; Female infertility due to oocyte meiotic arrest, MONDO:0044626) PMID:36395215
- TACR3: green, (biallelic; Hypogonadotropic hypogonadism 11 with or without anosmia, MIM# 614840) PMID:22031817 PMID:20332248
- TAF4B (TATA-box binding protein associated factor 4b): red, (biallelic; spermatogenic failure MONDO:0004983) PMID:24431330 PMID:15774719
- TAF7L (TATA-box binding protein associated factor 7 like): amber, (x-linked; Infertility disorder, MONDO:0005047, TAF7L-related) PMID:38511217 PMID:36714566
- TBC1D8: green, (biallelic; non obstructive azoospermia or cryptozoospermia MONDO:0005372) PMID:41556581
- TBPL2: green, (biallelic; Inherited oocyte maturation defect, MONDO:0014769, TBPL2-related) PMID:37804378 PMID:33966269
- TCFL5: red, (monoallelic; Oligoasthenoteratozoospermia MONDO:0850098)
- TDRD12: green, (biallelic; Spermatogenic failure, MONDO:0004983, TDRD12-related) PMID:40750267 PMID:39122675
- TDRD6: green, (biallelic; Infertility disorder, MONDO:0005047, TDRD6-related) PMID:39764564 PMID:39331689
- TDRD9: green, (biallelic; spermatogenic failure MONDO:0004983) PMID:28536242 PMID:40645105
- TEKT3: amber, (biallelic; Spermatogenic failure, MONDO:0004983, TEKT3-related) PMID:36708031
- TENT5D: green, (x-linked; male infertility MONDO:0005372, TENT5D-related) PMID:35256600 PMID:36746179
- TERB1: green, (biallelic; Infertility disorder, MONDO:0005047, TERB1-related) PMID:38277113 PMID:35172124
- TEX11: green, (x-linked; Spermatogenic failure, X-linked 2, MIM# 309120) PMID:25970010 PMID:29661171
- TEX14: green, (biallelic; Spermatogenic failure MONDO:0004983, TEX14-related) PMID:16549803 PMID:40492599
- TEX15: green, (biallelic; spermatogenic failure MONDO:0004983) PMID:26199321 PMID:28355598
- TEX44: green, (biallelic; Spermatogenic failure, MONDO:0004983, TEX44-related) PMID:40849303
- TFDP3: green, (x-linked; Infertility disorder, MONDO:0005047, TFDP3-related) PMID:41634254
- TIMP2: amber, (monoallelic; Recurrent pregnancy loss susceptibility, MONDO:0000144, TIMP2-related) PMID:20847186 PMID:34756330
- TLE6: green, (biallelic; Oocyte/zygote/embryo maturation arrest 15, #MIM 616814) PMID:26537248 PMID:31897846
- TOP6BL (TOP6B like initiator of meiotic double strand breaks): amber, (biallelic; Infertility disorder, MONDO:0005047, C11orf80-related; hydatidiform mole, recurrent, 4, MONDO:0032747) PMID:30388401 PMID:36732965
- TP63: green, (monoallelic; Premature ovarian failure 21, MIM# 620311) PMID:30924587 PMID:35801529
- TRIP13: green, (biallelic; Oocyte/zygote/embryo maturation arrest 9, #MIM 619011; Mosaic variegated aneuploidy syndrome 3, #MIM 617598) PMID:32473092 PMID:28553959
- TSGA10 (testis specific 10): green, (biallelic; Male infertility due to acephalic spermatozoa MONDO:0035153, TSGA10-related) PMID:28905369 PMID:32410354
- TTC21A: green, (biallelic; spermatogenic failure MONDO:0004983) PMID:30929735
- TTC29: green, (biallelic; spermatogenic failure MONDO:0004983) PMID:31735292
- TTN: red, (biallelic; Lethal congenital contracture syndrome, MONDO:0017436) PMID:36977548 PMID:38148006
- TUBA1C (tubulin alpha 1c): green, (biallelic; Oocyte/zygote/embryo maturation arrest 24, MIM# 621232) PMID:39209701
- TUBA4A: green, (both monoallelic and biallelic; Oocyte/zygote/embryo maturation arrest 23, MIM#	621231) PMID:39209701 PMID:37024973
- TUBB8: green, (both monoallelic and biallelic; Oocyte/zygote/embryo maturation arrest 2, MIM# 616780) PMID:26789871 PMID:27273344
- TULP2: amber, (biallelic; male infertility MONDO:0005372) PMID:40613306
- TWNK: green, (biallelic; Perrault syndrome 5, MIM# 616138) PMID:28178980 PMID:26970254
- UBE2B: green, (both monoallelic and biallelic; Male infertility, MONDO:0005372) PMID:23378580 PMID:26223869
- USP26: amber, (x-linked; Spermatogenic failure, X-linked 6, MIM# 301101) PMID:34202084 PMID:27089915
- WDR11: green, (monoallelic; Hypogonadotropic hypogonadism 14 with or without anosmia, MIM# 614858) PMID:36130823
- WEE2: green, (biallelic; Oocyte/zygote/embryo maturation arrest 5, MIM# 617996) PMID:29606300 PMID:30628060
- WNT6: amber, (monoallelic; recurrent pregnancy loss susceptibility, MONDO:0000144) PMID:36385415 PMID:25750203
- WT1: green, (monoallelic; Primary ovarian failure, MONDO:0005387, WT1-related) PMID:26358501 PMID:34845858
- YTHDC2: green, (biallelic; Primary ovarian failure, MONDO:0005387)
- ZAR1 (zygote arrest 1): green, (monoallelic; Premature Ovarian Insufficiency MONDO:0005387, ZAR1-related; Multi locus imprinting disturbance in offspring) PMID:29574422 PMID:31598710
- ZFP36L2: green, (biallelic; Oocyte/zygote/embryo maturation arrest 13, MIM# 620154) PMID:34611029 PMID:38829516
- ZMYND12 (zinc finger MYND-type containing 12): green, (biallelic; Infertility disorder, MONDO:0005047) PMID:39066891 PMID:37934199
- ZNF185: red, (x-linked; Azoospermia MONDO:0100459, ZNF185-related) PMID:39267058
- ZNF597: red, (other) PMID:28157578 PMID:28157578
- ZP1: green, (biallelic; Oocyte/zygote/embryo maturation arrest 1, MIM# 615774) PMID:24670168 PMID:30810869
- ZP2: green, (biallelic; Oocyte/zygote/embryo maturation arrest 6, MIM# 618353) PMID:29895852 PMID:30810869
- ZP3: green, (both monoallelic and biallelic; Oocyte/zygote/embryo maturation arrest 3, MIM# 617712) PMID:28886344 PMID:30810869
- ZPBP: red, (biallelic; spermatogenic failure MONDO:0004983) PMID:31985809 PMID:17664285
- ZSWIM7: green, (biallelic; Spermatogenic failure 71 MONDO:0030787; Ovarian dysgenesis 10  MONDO:0030736)

Panel: Infertility and Recurrent Pregnancy Loss
Recurrent pregnancy loss (RPL) and infertility are genetically heterogeneous and overlapping conditions that contribute significantly to adverse reproductive outcomes. This panel has been developed to address the lack of a dedicated diagnostic gene panel specifically targeting recurrent pregnancy loss and/or infertility. This panel includes genes associated with a broad spectrum of male and female infertility phenotypes, as well as those implicated in recurrent pregnancy loss (RPL). For male infertility, it covers genes involved in spermatogenic failure and fertilization defects. For female infertility, it includes genes associated with primary ovarian insufficiency/failure and ovarian dysgenesis. This panel also includes genes associated with infertility phenotypes that affect both sexes, such as hypogonadotropic hypogonadism, gonadal dysgenesis, Persistent Mullerian duct syndrome, and primary ciliary dyskinesia. Genes associated with RPL primarily involve in oocyte, zygote, and embryo maturation arrest (OZEMA), as well as defective implantation and placentation. Sources used to generate this panel includes literature review and publicly available databases (e.g., OMIM, FeRGI database, Intolerome Gene List). Please also consider the Fetal anomalies panel where appropriate, particularly in cases of pregnancy losses occurring beyond 20 weeks’ gestation. We would like to thank Jasmine Chew (University of Western Australia), Prof Gina Ravenscroft (Harry Perkins Institute of Medical Research), Dr Harmony Clayton (PathWest Laboratory Medicine, Perth) and Audrey Rick (Harry Perkins Institute of Medical Research) for the development of this panel.
